Gene set: GOBP_LIPID_DROPLET_FORMATION
Species: Homo sapiens
Database: MSigDB 2026.2.Hs, GO biological process
Description: lipid droplet formation
Exact source: GO:0140042

Members (17):
- MOSPD2 (motile sperm domain containing 2)
- FITM1 (fat storage inducing transmembrane protein 1)
- RNF213 (ring finger protein 213)
- LDAF1 (lipid droplet assembly factor 1)
- DAB2IP (DAB2 interacting protein)
- RAB40C (RAB40C, member RAS oncogene family)
- PISD (phosphatidylserine decarboxylase)
- CDS1 (CDP-diacylglycerol synthase 1)
- ADIG (adipogenin)
- PLA2G4C (phospholipase A2 group IVC)
- ZFYVE1 (zinc finger FYVE-type containing 1)
- FITM2 (fat storage inducing transmembrane protein 2)
- SQLE (squalene epoxidase)
- BSCL2 (BSCL2 lipid droplet biogenesis associated, seipin)
- CDS2 (CDP-diacylglycerol synthase 2)
- SMIM22 (small integral membrane protein 22)
- AUP1 (AUP1 lipid droplet regulating VLDL assembly factor)
